# Neurodegeneration with Brain Iron Accumulation 9

Organism: Homo sapiens
Source: Rat Genome Database disease ontology annotations
Evidence codes: IAGP association of genotype and phenotype

A disease characterized by global developmental delay apparent from infancy and progressive neurodegeneration of motor and cognitive skills. Caused by heterozygous mutation in the FTH1 gene on chromosome 11q12.

Genes annotated directly (1):
- FTH1 (ferritin heavy chain 1): IAGP from ClinVar; IAGP from OMIM

Identifier: DOID:9006072
Synonyms: NBIA9
Parent terms: is a neurodegeneration with brain iron accumulation
